# miR-448-3p

Organism: Mus musculus
Source: TargetScan Mouse
Method: predicted from conserved seed matches in 3' UTRs; 8mer sites are usually the strongest, then 7mer-m8 and 7mer-A1

Predicted targets whose best site is 7mer-1a (200):
1600012H06Rik, 2510009E07Rik, Acap3, Acot13, Actn4, Acvr1b, Adam23, Adamts8, Adgra2, Ago1, Amph, Ank1, Ankrd50, Ap5m1, Apc, Arhgap23, Ark2c, Atf2, Atp11c, Atp2b4, Atxn1l, Azin2, B3galnt2, Bag4, Bend4,
Bsn, Btbd7, C2cd2, Cacna1b, Caln1, Ccdc50, Ccnd2, Ccser2, Celf6, Chrm2, Cib2, Ckap4, Clcn3, Cmip, Crem, Crot, Csnk2a2, D030056L22Rik, D630045J12Rik, Desi2, Dmd, Dnaaf2, Dot1l, Dpy19l1, Eeig1,
Efhd2, Efna3, Eloc, Epha6, Ero1b, Faf1, Fam168a, Fap, Farp1, Fbrsl1, Fbxo8, Fer, Fhip1a, Flrt2, Furin, Galnt3, Git2, Gm527, Gnpda2, Gpr4, Grb2, Grik4, Gxylt2, Hecw1, Htr1f,
Iffo2, Il12b, Ing2, Iqck, Jade1, Kcna2, Kcna6, Kcnd1, Kcnh5, Kcnk10, Kcnk12, Kcnq3, Kctd1, Kdm5b, Kdm7a, Kdsr, Klf3, Klhl3, Kmt5b, Kpna4, Lats1, Ldlrad4, Mdga2, Mdn1, Me1,
Mfn1, Mios, Mknk2, Mon2, Mtdh, Mtf1, Mtf2, Mycbp, Naa50, Nav2, Ncam2, Nek9, Neurod2, Nfatc3, Nhsl3, Nmt2, Nudt4, Otud7b, Paip1, Pak4, Pax2, Phf13, Phf20, Piga, Pik3r1,
Plekha3, Plekhm1, Ppp1r12b, Prdm11, Prdm2, Prrc1, Ptch1, Ptgfrn, Ptpn3, Pxdn, Rabgap1, Rabl3, Rad54l2, Rap2b, Rasa1, Rbak, Rcan2, Rgcc, Robo2, Ror1, Rpl22, Rps6ka5, Rttn, Rufy2, Scaf8,
Scn3a, Scrt2, Sell, Sema4g, Senp7, Sgcd, Sgk3, Sgms2, Sh3bp4, Sigmar1, Slc16a7, Slc26a7, Slc4a4, Slco5a1, Socs2, Sp4, Sphk2, Spocd1, Ssbp3, Strn, Sun2, Tent4a, Thap2, Tmem151b, Tmem212,
Trp53inp2, Ttc28, Ttyh3, Ube2g1, Ube2k, Ubfd1, Ubn2, Unc5c, Unkl, Usp31, Vamp2, Xkr7, Yipf2, Zbtb20, Zbtb43, Zbtb7b, Zcchc14, Zcchc24, Zdhhc1, Zdhhc6, Zfp316, Zfp385c, Zfp652, Zmiz1, Znrf2

Predicted targets whose best site is 7mer-m8 (182):
Aff2, Pfn2, Fndc1, Tlr4, Cadm2, Azi2, Arl5b, Otud7a, Tpp2, Ythdf3, Colec12, Usp15, Cep15, Ncoa2, Sfmbt1, Plcxd3, Rab21, Zfhx4, Nampt, Ing3, Fermt2, Rab30, Atp11a, Homer1, Naa15,
Abhd13, Pdp1, Nrip1, Stt3a, Nlgn1, Btg3, Tbr1, Rorb, Appbp2, Gabrb3, Ptpn14, Kcnc4, Acsl6, Dgkg, Adam10, Gpm6a, Lhx1, Hipk2, Raver2, Cdyl2, Satb1, Chic1, Rad51d, Fhip2a, Rgs17,
Ebf1, Grid2, Dact1, Mgat4c, Ino80d, Klhl28, Itgbl1, Gm9925, AI593442, Chd7, Gnai1, Elf2, Trappc10, Zc3h15, Usp36, Klhdc2, Fmr1, Dyrk2, Vldlr, Napb, Otx2, Fzd3, Rest, Cntn4, Dpp10,
Cdh10, Map2k6, Nim1k, Zfp354b, Hspa12a, Jph3, Cpsf6, Cntn5, Kras, Asxl3, Tram1, Nrg3, Rap2c, Arid2, Klf12, Cep97, Hs3st5, Wdfy3, Sema3a, Prkcz, Foxj3, Tspan2, Klf13, Caprin1, Ntrk3,
Fam76b, Slc7a14, Klf7, Acvr1c, Polr3g, Pakap, Cyth3, Slain2, Rab2b, Ubxn8, Zfp644, Setd5, Cysltr1, Ube2z, Rgs7bp, Ankrd28, Gpat4, Napg, Dcp2, Pde10a, Ralgps2, Paqr9, Kpna3, Ammecr1, Fbxo28,
Bend6, Armc8, Rapgef2, Camk2a, Etv1, Ikzf2, Grik3, Mob4, Gdf6, Tcf4, Cabp7, Rbms2, Xylt1, Arhgef6, Mapre2, Dtna, Tbc1d30, Spesp1, Serbp1, Cxcl12, Fbxl17, Med13l, Btaf1, Hnrnpa2b1, Fzd7,
Arih1, Ntf3, Unc80, Slitrk5, Npas3, Tpcn1, Pappa, Tacc1, Calm2, Prmt8, Aida, Ephb2, Hook3, Prlr, Syncrip, Ubl3, Rock1, Kank4, Nhs, Kctd15, Dars1, Kif2a, Agap1, Tusc3, Igfbp3,
Ndst4, Dlgap4, Kmt2e, Bicd2, Znhit6, Armc2, Sim2

Predicted targets whose best site is 8mer (228):
Nr4a3, Gtf3c3, Fli1, Socs5, Rbm41, Vstm2a, Kcnc3, Zbtb1, Pgm5, Htt, Nrp1, Gan, Rbm26, Kcnk3, Cacna1c, Fmo5, Kcnmb2, Mpped2, B3gat2, Stx17, Ipo7, Sass6, Tceal1, Lrrc57, Nbea,
Cry1, Mims2, Fhl5, Tmed4, Hapln1, Dagla, Nfic, Glce, Rab12, Brinp1, Frg2f1, Purg, Atad2b, Dennd1b, Ago2, Dtx3, Bcl2, Rictor, Sall4, Wrnip1, Arhgef4, Cttnbp2nl, Dynlt3, Unc5a, Epha4,
Paxbp1, Doc2a, Ell2, Tax1bp1, Rnft1, Syt4, Dcaf5, Cntnap1, Bmal1, Yaf2, Pbxip1, Syn3, Kcnh7, Fam168b, Lhfpl6, Zfp521, Mrpl47, Elmod1, Bach2, Lnpep, Smurf1, Ranbp2, Itgav, Ret, Sbno2,
Marchf1, Bpnt2, Tbx3, Plpp7, Hectd2, Mfhas1, Ank2, Glipr1l2, Ubl7, D16Ertd472e, Fam228a, Krt23, Irs2, Pcyt1b, Tenm1, Pcdhgc4, Klf5, Hecw2, Rcor1, Gabra4, Mef2c, Ccr5, Zbtb40, Sh3kbp1, Irs4,
Grhl3, Sertad2, Irx2, Ikzf1, Auts2, Dcc, Sp3, Kcnq4, Azin1, Plce1, Adcy1, Rab11fip2, Scn5a, Zfp148, Rab7, Mettl23, Sirt1, Slc44a1, Braf, Stimate, Gstcd, Slc8a1, Syt9, Jak1, Zfp42,
Tmsb4x, Tmub2, Dpp4, Prkab2, Ss18, Vezf1, Nfia, Fbxo33, Trpc4, Sorl1, Grik2, Cpeb2, Msi2, Ceacam19, Tmem170b, Phf3, Slc9a4, Rab3gap1, Sh3gl2, Smarcal1, Prkcb, Med25, Prox1, Peli1, E2f3,
Prdm16, Kcnb1, Dock9, Nrep, Kcna4, Wwp1, Sestd1, Prkar2b, Cbx5, Mbtd1, Rtn4rl1, Mpc1, Pcdh8, Spry2, Gphn, Ints13, Kremen1, Ccdc8, Pip4p2, Kctd9, Slc7a11, Stk17b, Ngly1, Apbb2, Tmem107,
Cdk19, Cap1, Yipf6, Dpp6, Pou4f3, Fxr1, Fbxl14, Igf1r, Cracd, Zbtb34, Atosa, Phkb, Zc3h12c, Celf1, Fat3, Usf3, Pura, Dzip3, Ube2w, Faxc, Ndufb9, Stxbp5l, Rnf19a, Clcn5, Dclk1,
Ecpas, Map3k7, Crtc1, Syn1, Xylt2, Acvr2a, Klhl5, Pou3f3, Bahcc1, Vash2, Nav1, Lyst, Zzef1, Daam1, Mterf2, Ptbp1, Plekha6, Swt1, Lnpk, Tbc1d19, Ilrun, Rngtt, Add1, Wdr72, Hdlbp,
Pcdha10, Macir, Grip2
